Organism: Homo sapiens
Source: DSigDB
Evidence: approved drug, PubChem bioassay activity

Targets (9):
- ABCC8 (ATP binding cassette subfamily C member 8): IC50 0.0043 uM
- ABCC9 (ATP binding cassette subfamily C member 9): IC50 0.22 uM
- PPARG (peroxisome proliferator activated receptor gamma)
- CYP2D6 (cytochrome P450 family 2 subfamily D member 6 (gene/pseudogene)): Potency 10.0 uM
- CYP3A4 (cytochrome P450 family 3 subfamily A member 4): Potency 3.9811 uM; Potency 10.0 uM
- ABCB1 (ATP binding cassette subfamily B member 1)
- CYP2C9 (cytochrome P450 family 2 subfamily C member 9): IC50 1.602 uM; Potency 2.5119 uM; Potency 7.9433 uM
- KCNJ11 (potassium inwardly rectifying channel subfamily J member 11): IC50 0.0043 uM; IC50 0.22 uM
- CYP2C19 (cytochrome P450 family 2 subfamily C member 19): Potency 10.0 uM

Compound: glyburide
